Organism: Saccharomyces cerevisiae S288C
Source: Alliance of Genome Resources disease annotations
Evidence codes: IEA electronic annotation

Associated genes (1):
- NHX1 (bifunctional K:H/Na:H antiporter NHX1): implicated via orthology, IEA based on SLC9A6 (Hsa), Slc9a6 (Mmu)

Disease: Christianson syndrome
A syndromic X-linked intellectual disability characterized by microcephaly, impaired ocular movements, progressive severe global developmental delay, developmental regression, hypotonia, abnormal movements, and early-onset seizures of variable types that has material basis in mutation in hemizygous mutation in the SLC9A6 gene on chromosome Xq26.
Identifier: DOID:0060825
Synonyms: Angelman syndrome-like; Christianson type of X-linked syndromic intellectual developmental disorder; Mental Retardation, Microcephaly, Epilepsy, and Ataxia Syndrome; MRXSCH; syndromic X-linked intellectual developmental disorder, Christianson type; syndromic X-linked mental retardation, Christianson type
Parent terms: is a syndromic X-linked intellectual disability; is a X-linked dominant disease; is a microcephaly; is a ocular motility disease; is a epilepsy; is a Ataxia
